Organism: Homo sapiens
Source: miEAA, miRTarBase mature

microRNAs (11):
- hsa-miR-6507-5p
- hsa-miR-1-3p
- hsa-miR-320a-3p
- hsa-miR-193b-3p
- hsa-miR-192-5p
- hsa-miR-148b-5p
- hsa-miR-218-5p
- hsa-miR-215-5p
- hsa-miR-186-5p
- hsa-miR-125a-5p
- hsa-miR-3658

microRNA set: PLS3
